D-lactate dehydrogenase (FAD) activity
Rattus norvegicus, Gene Ontology annotations

Catalysis of the reaction: (R)-lactate + FAD + H+ = FADH2 + pyruvate.

Identifier: GO:0140170
Parent terms: is a D-lactate dehydrogenase activity
Aspect: molecular function
Evidence codes: ISO sequence orthology

Genes annotated directly (1):
- Ldhd (lactate dehydrogenase D): enables, ISO
